# bradyopsia

Organism: Rattus norvegicus
Source: Rat Genome Database disease ontology annotations
Evidence codes: ISO sequence orthology

A retinal disease characterized by the slower than usual adaptation of the eyes to changing light conditions.

Genes annotated directly (2):
- Rgs9 (regulator of G-protein signaling 9): ISO from CTD
- Rgs9bp (regulator of G protein signaling 9 binding protein): ISO from ClinVar PMID:25741868

Identifier: DOID:0050335
Synonyms: PERRS; prolonged electroretinal response suppression
Parent terms: is a autosomal recessive disease; is a retinal disease; is a Hereditary Eye Diseases
Child terms with annotated genes: bradyopsia 1 (1); bradyopsia 2 (1)
